Organism: Macaca mulatta
Source: Gene Ontology annotations
Aspect: biological process
Evidence codes: IEA electronic annotation; ISS sequence or structural similarity

Genes annotated directly (4):
- IRAK3 (interleukin 1 receptor associated kinase 3): involved in, IEA
- TGFB1 (transforming growth factor beta 1): involved in, IEA; ISS
- TGFB2 (transforming growth factor beta 2): involved in, IEA; ISS
- TGFB3 (transforming growth factor beta 3): involved in, IEA; ISS

GO term: negative regulation of macrophage cytokine production
Any process that decreases the rate, frequency or extent of macrophage cytokine production. Macrophage cytokine production is the appearance of a chemokine due to biosynthesis or secretion following a cellular stimulus, resulting in an increase in its intracellular or extracellular levels.
Identifier: GO:0010936
Parent terms: is a negative regulation of cytokine production involved in immune response; is a regulation of macrophage cytokine production
Regulates: negatively regulates macrophage cytokine production
